TG(18:1(11Z)/18:0/20:4(5Z,8Z,11Z,14Z))
Homo sapiens, Harmonizome dataset HMDB Metabolites of Enzymes

Link: http://www.hmdb.ca/metabolites/HMDB49145
Set type: metabolite
Association: protein-metabolite associations by manual literature curation
Measurement: association by literature curation

Genes (34):
APOA1, APOA4, APOA5, APOB, APOC3, APOE, CD36, CEL, CES1, CETP, CPT1A, CPT1B, CPT2, DGAT1, DGAT2, LIPA, LIPC, LIPE, LIPF, LIPG, LPL, MGLL, MOGAT1, MOGAT2, MOGAT3,
MTTP, P4HB, PLB1, PNLIP, PNLIPRP1, PNLIPRP2, PNPLA3, PNPLA4, SLC27A1
